RNA modification
Rattus norvegicus, Gene Ontology annotations

The covalent alteration of one or more nucleotides within an RNA molecule to produce an RNA molecule with a sequence that differs from that coded genetically.

Identifier: GO:0009451
Parent terms: is a RNA metabolic process; is a macromolecule modification
Child terms with annotated genes: rRNA modification (31); RNA methylation (60); pseudouridine synthesis (20); tRNA modification (90); base conversion or substitution editing (12); mRNA modification (20); oxidative RNA demethylation (3); snRNA modification (7); mitochondrial RNA modification (14); RNA acetylation (1)
Aspect: biological process
Evidence codes: IEA electronic annotation; ISO sequence orthology

Genes annotated directly (1):
- Cdk5rap1 (CDK5RAP1 mitochondrial tRNA methylthiotransferase): involved in, ISO

Genes annotated directly: involved in, IEA (14):
- Pus7l (pseudouridine synthase 7 like)
- Trub1 (TruB pseudouridine synthase family member 1)
- Trub2 (TruB pseudouridine synthase family member 2)
- Rpusd1 (RNA pseudouridine synthase domain containing 1)
- Mettl16 (methyltransferase 16, RNA N6-adenosine)
- Rpusd3 (RNA pseudouridine synthase D3)
- Rpusd2 (RNA pseudouridine synthase domain containing 2)
- Dkc1 (dyskerin pseudouridine synthase 1)
- Pusl1 (pseudouridine synthase like 1)
- Pus1 (pseudouridine synthase 1)
- Pus7 (pseudouridine synthase 7)
- Rpusd4 (RNA pseudouridine synthase D4)
- Pus10 (pseudouridine synthase 10)
- Pus3 (pseudouridine synthase 3)

Further genes annotated to more specific terms (133):
A1cf, AABR07005588.1, Aars1, Adad1, Adad2, Adar, Adarb1, Adarb2, Adat3, Aicda, Alg9, Alkbh1, Alkbh7, Alkbh8, Ankrd16, Apobec1, Apobec2, Apobec3, Bcdin3d, Bud23, Cdkal1, Ctu1, Ctu2, Dalrd3, Dimt1,
Dnajb11, Dtwd1, Dtwd2, Dus1l, Dus2, Dus3l, Dus4l, Elp1, Elp2, Elp3, Elp4, Elp5, Elp6, Emg1, Fastkd2, Fbl, Fbll1, Ftsj1, Ftsj3, Gar1, Gtpbp3, Henmt1, Hnrnpab, Hsd17b10, Jmjd6,
Kti12, Larp7, Lcmt2, Mepce, Mettl1, Mettl14, Mettl15, Mettl2a, Mettl3, Mettl4, Mettl5, Mettl6, Mettl8, Mocs3, Mpst, Mrm1, Mrm2, Mrm3, Mtfmt, Mto1, Naf1, Nat10, Nhp2, Nop10, Nop10l1,
Nop10l2, Nop2, Nsun2, Nsun3, Nsun4, Nsun5, Nsun6, Osgep, Osgepl1, Ptcd1, Qng1, Qtgal, Qtman, Qtrt1, Qtrt2, Ramac, Rbm47, Rnmt, Sars1, Sepsecs, Slc35f2, Spout1, Syncrip, Tarbp1, Tfb1m,
Tfb2m, Tgs1, Thada, Thg1l, Thumpd1, Thumpd3, Tprkb, Trdmt1, Trit1, Trmo, Trmt1, Trmt10a, Trmt10b, Trmt10c, Trmt112, Trmt13, Trmt1l, Trmt44, Trmt5, Trmt6, Trmt61a, Trmt9b, Trmu, Tsr3, Tyw2,
Tyw3, Tyw5, Urm1, Wdr4, Wdr6, Wtap, Yrdc, Zcchc4
